Organism: Homo sapiens
Source: Probes & Drugs

Targets (4):
- CNR1 (cannabinoid receptor 1): cellular pActivity 7.28
- NPSR1 (neuropeptide S receptor 1): biochemical pActivity 4.9
- HTT (huntingtin): biochemical pActivity 4.45
- CNR2 (cannabinoid receptor 2): cellular pActivity 5.62

Compound: PD089067
